Organism: Mus musculus (genes given as human orthologs)
Source: Harmonizome dataset MPO Gene-Phenotype Associations
Set type: phenotype
Association: gene-phenotype associations from phenotyping studies of knockout mice
Measurement: association by various assays depending on phenotype

Genes (15):
- APOE (apolipoprotein E)
- AQP5 (aquaporin 5)
- CAV1 (caveolin 1)
- CBY1 (chibby 1, beta catenin antagonist)
- CCR4 (C-C motif chemokine receptor 4)
- CLCA1 (chloride channel accessory 1)
- LAMC2 (laminin subunit gamma 2)
- LPAR2 (lysophosphatidic acid receptor 2)
- MYH11 (myosin heavy chain 11)
- NCF1 (neutrophil cytosolic factor 1)
- NPAS3 (neuronal PAS domain protein 3)
- NPSR1 (neuropeptide S receptor 1)
- PLA2G4A (phospholipase A2 group IVA)
- SFTPC (surfactant protein C)
- TBXA2R (thromboxane A2 receptor)

Gene set: abnormal airway resistance
anomaly in the opposition to flow of air caused by the forces of friction, measured as the ratio of driving pressure to the rate of air flow (Mammalian Phenotype Ontology, MP_0002328)
Link: http://www.informatics.jax.org/searches/Phat.cgi?id=MP:0002328
